Organism: Sus scrofa
Source: Gene Ontology annotations
Aspect: molecular function
Evidence codes: IBA biological aspect of ancestor; IEA electronic annotation; ISS sequence or structural similarity

Genes annotated directly (3):
- A0A8W4F7K5: enables, IEA
- GAPDH: enables, IEA; ISS
- GAPDHS: enables, IEA; IBA

GO term: glyceraldehyde-3-phosphate dehydrogenase (NAD+) (phosphorylating) activity
Catalysis of the reaction: D-glyceraldehyde 3-phosphate + phosphate + NAD+ = 3-phospho-D-glyceroyl phosphate + NADH + H+.
Identifier: GO:0004365
Parent terms: is a glyceraldehyde-3-phosphate dehydrogenase (phosphorylating, [NAD(P)+] ) activity
